Organism: Rattus norvegicus
Source: Rat Genome Database disease ontology annotations
Evidence codes: ISO sequence orthology

Genes annotated directly (1):
- Rxylt1 (ribitol xylosyltransferase 1): ISO from OMIM; ISO from ClinVar PMID:16199547

Disease: congenital muscular dystrophy-dystroglycanopathy type A10
A congenital muscular dystrophy-dystroglycanopathy type A that has material basis in homozygous or compound heterozygous mutation in RXYLT1 on 12q14.2.
Identifier: DOID:0111239
Synonyms: Congenital muscular dystrophy-dystroglycanopathy with brain and eye anomalies, type A10; MDDGA10; Muscular Dystrophy-Dystroglycanopathy (congenital with brain and eye anomalies), Type A, 10
Parent terms: is a congenital muscular dystrophy-dystroglycanopathy type A
